Mesoderm morphogenesis, Cardiomyocytes
Homo sapiens, singleCellBase

Papers: Defining Human cardiac transcription factor hierarchies using integrated single-cell heterogeneity analysis
Tissue: Cardiomyocytes

Markers, PMID 30464173 (2):
- MIXL1 (Mix paired-like homeobox)
- TBXT (T-box transcription factor T)
